Organism: Homo sapiens
Source: Gene Ontology annotations
Aspect: molecular function
Evidence codes: IDA direct assay; IEA electronic annotation

Genes annotated directly (1):
- DNMT1 (DNA methyltransferase 1): enables, IDA (occurs in heterochromatin) PMID:29053958; IEA

GO term: histone H3K23ub reader activity
A histone reader that recognizes a histone H3 ubiquitinated at lysine 23.
Identifier: GO:0140257
Parent terms: is a histone H3 reader activity
